Phenotype: EMG: myokymic discharges
Species: Homo sapiens
Database: Human Phenotype Ontology gene annotations
Description: The presence of spontaneous bursts of rapidly firing potentials that recur at regular intervals of 2-10 per second and are unaffected by voluntary effort. This is an electromyographic (EMG) finding.
Identifier: HP:0100288
Parent terms: is a Myokymia; is a EMG abnormality

Genes with this phenotype in their diseases (2):
- HINT1 (histidine triad nucleotide binding protein 1): Autosomal recessive axonal neuropathy with neuromyotonia (ORPHA:324442, very frequent)
- TBCK (TBC1 domain containing kinase): TBCK-related encephalopathy-severe hypotonia-craniofacial dysmorphism syndrome (ORPHA:488632, occasional); hypotonia, infantile, with psychomotor retardation and characteristic facies 3 (OMIM:616900, 1/2)
